Transcription factor: ZNF544 (zinc finger protein 544)
Species: Homo sapiens
Database: ChEA3 tissue library, fibroblast
Content: genes co-expressed with the factor in samples of this tissue

Co-expressed genes (300):
AQP6, SPAAR, AC011380.8, GPRC5C, SYTL1, RP5-859M6.1, DPEP1, BP-21201H5.1, MPV17L, NPIPB4, BHMT, IDO2, CACNG8, RP5-1100H13.3, ZNF788P, AL049794.1, BNIP3P28, ZNF726, CCDC150, KMT5AP1, ZNF969P, GFRAL, MSH5, ZNF273, ZNF713,
LAT, ZNF431, ICAM4, CEP112, MAP4K1, RP11-270M14.1, BRI3BP, A1BG, SPIB, AC092933.4, KIF6, MUC21, RBPJL, TP53AIP1, SLC52A1, PPP1R13L, ZNF556, PLPP2, ATCAY, MATN4, ATAD5, C17orf75, BCL2L15, ZNF813, ZNG1C,
DPPA4, ZNF8, MS4A7, NKAP, ZNF43, SLC25A33, RDH13, SLC35E3, FAM161A, RPL29P25, IKZF3, VENTXP4, UQCRHL, KCNA7, GGA1, PHF20, DNAJC5B, RPL13AP3, PRR5-ARHGAP8, RP11-260N14.1, ZNF383, ZNF793, ZNF283, ZNF724, FER1L4,
AP005901.1, RP11-32B5.1, RP11-804M7.1, RPS6KA5, AC016712.1, RBM34, NSRP1, STAG3L5P, CERS5, RNF125, UGT1A1, ZFP91-CNTF, HRG, ZNF850, RPAIN, BCAS4, KCNE1, RASGRP3, ARHGAP44, GTPBP3, MAPKAPK5, METTL2B, ZNF347, MPIG6B, SPN,
CATSPERG, RP11-44D5.1, HELB, TSLIG3C, HAMP, TBXA2R, RP13-198D9.4, H1-4, ZNF331, AC110926.4, TMEM192, MYO19, KNOP1, OXA1L, FAM227A, PTPN3, MTND2P12, ZNF738, GNG4, ZG16, DDX27, PLCXD1, ZNF169, HSP90AA2P, TMEM145,
SV2C, HINFP, ZNF844, C5AR1, ZBTB3, ING5, FGD2, DHODH, ZNF665, GLB1L3, FAM221A, RPL27A, MBD6, PLIN5, CLDN18, FCAR, VAV1, FAM9C, AC010522.1, GINS4, RP11-364B6.2, ACAP1, ELAVL1, STAP2, CROCCP5,
H1-5, RP11-37J13.1, LRRC57, ZNF674, NR5A2, BPTF, TMEM266, GTF2H2, ZNF681, BICDL1, NPM1P41, CTD-2521M24.4, DDX46, RBM39, RPL23AP15, AC009967.3, VWC2, SCTR, RP11-274B21.12, CHST6, HSPB9, XRCC2, NMNAT1, C2orf81, SIDT2,
ZNF519, SACK1F, OR7E87P, CSTL1, F2RL3, CYTH4, RRP15, DNAAF1, CCDC200, CYP1A2, ZNF506, SPIRE2, RP11-307A17.2, ARSG, FBXW10, ELOCP33, SKINT1L, HCAR1, SC22CB-1E7.1, HNRNPA1L3, HAUS8, MARCHF2, ZNF486, KIAA2012, EIF4A1P5,
LRTOMT, SYT5, RP11-637O19.3, RRN3P1, DPF1, KAT7, RP11-453D16.1, AC013474.4, SCNM1, BCL2L14, OR1AB1P, CICP19, H1-2, ZNF20, ACBD7, DRC8, NCMAP, PLEKHM1P1, TRIM36, NPM1P27, HMGB1P39, GATD1, OR2V2, FAM220BP, ZNF714,
CEP135, H1-3, GRTP1, ASRGL1, GOLGA8UP, RCSD1, ALDH7A1, DMAC2L, DFFA, DCDC1, RIMS2, LGALS4, ARHGAP8, CCDC62, RP11-77H9.1, P2RX5-TAX1BP3, ZRSR2, OSGEP, TCF23, KRI1, SPC24, MRLN, RP11-347J14.4, HOGA1, NOS1,
BOD1L1, THOC2, RPL23AP75, NEDD9, H2BC5, GEMIN6, FRMPD1, IAPP, CLEC7A, LRAT, SLC30A2, STMND1, CA5A, DRC12, CHRNA5, AC156455.2, AGBL4, CTD-2347I17.1, HNRNPA1P35, FN3K, KRTAP9-6, C2orf15, PCLAF, KRT8P37, PHAX,
YWHAQP5, NUP42, SPRYD4, ZNF157, TERB1, FAM177A1, E2F2, DDX51, WNT9B, FER1L5, MEFV, MCF2L, AC012454.4, SHE, MAST1, CABP4, GUSBP3, AFG3L1P, PRSS27, NPM1P9, ZNF611, LRG1, AL353898.1, THUMPD1P1, CREG2
